Gene list: CITED2
Species: Homo sapiens
Database: Harmonizome dataset Pathway Commons Protein-Protein Interactions
Description: Cbp/p300-interacting transactivator, with Glu/Asp-rich carboxy-terminal domain, 2. The protein encoded by this gene inhibits transactivation of HIF1A-induced genes by competing with binding of hypoxia-inducible factor 1-alpha to p300-CH1. Mutations in this gene are a cause of cardiac septal defects. Alternatively spliced transcript variants encoding multiple isoforms have been observed for this gene. [provided by RefSeq, May 2012] (NCBI Entrez Gene Database, 10370)
Link: http://www.ncbi.nlm.nih.gov/gene/10370
Set type: interacting protein
Association: protein-protein associations from low-throughput or high-throughput protein-protein interaction data
Measurement: association by data aggregation

Genes (13):
- TFAP2B (transcription factor AP-2 beta)
- ELAVL1 (ELAV like RNA binding protein 1)
- HIF1A (hypoxia inducible factor 1 subunit alpha)
- TFAP2C (transcription factor AP-2 gamma)
- CREBBP (CREB binding lysine acetyltransferase)
- EP300 (EP300 lysine acetyltransferase)
- HNF4A (hepatocyte nuclear factor 4 alpha)
- SMAD2 (SMAD family member 2)
- LHX2 (LIM homeobox 2)
- LHX3 (LIM homeobox 3)
- TFAP2A (transcription factor AP-2 alpha)
- TBP (TATA-box binding protein)
- SMAD3 (SMAD family member 3)
